Kidney failure
Homo sapiens, Enrichr library Jensen DISEASES

Set type: genes associated with a disease
Resource: http://diseases.jensenlab.org/

Genes (40):
- STX1A (syntaxin 1A)
- GALNT3 (polypeptide N-acetylgalactosaminyltransferase 3)
- ZIC3 (Zic family zinc finger 3)
- ANXA7 (annexin A7)
- AAAS (aladin WD repeat nucleoporin)
- SLC22A8 (solute carrier family 22 member 8)
- KNTC1 (kinetochore associated 1)
- APOC3 (apolipoprotein C3)
- CYP3A4 (cytochrome P450 family 3 subfamily A member 4)
- NPY (neuropeptide Y)
- CDKN2A (cyclin dependent kinase inhibitor 2A)
- CLDN16 (claudin 16)
- FBXO32 (F-box protein 32)
- CTRC (chymotrypsin C)
- TRH (thyrotropin releasing hormone)
- IGFBP3 (insulin like growth factor binding protein 3)
- TNNT2 (troponin T2, cardiac type)
- ESPN (espin)
- PTHLH (parathyroid hormone like hormone)
- TNNI3 (troponin I3, cardiac type)
- GAST (gastrin)
- CUBN (cubilin)
- NPPB (natriuretic peptide B)
- PTH (parathyroid hormone)
- EPO (erythropoietin)
- GHRL (ghrelin and obestatin prepropeptide)
- GRHPR (glyoxylate and hydroxypyruvate reductase)
- CTNS (cystinosin, lysosomal cystine transporter)
- MB (myoglobin)
- ACP5 (acid phosphatase 5, tartrate resistant)
- STX2 (syntaxin 2)
- PIK3C2A (phosphatidylinositol-4-phosphate 3-kinase catalytic subunit type 2 alpha)
- TRIM63 (tripartite motif containing 63)
- ST8SIA2 (ST8 alpha-N-acetyl-neuraminide alpha-2,8-sialyltransferase 2)
- CYGB (cytoglobin)
- SLC2A9 (solute carrier family 2 member 9)
- GHR (growth hormone receptor)
- APOC2 (apolipoprotein C2)
- NKRF (NFKB repressing factor)
- RRBP1 (ribosome binding protein 1)
